positive regulation of flocculation
Nakaseomyces glabratus CBS 138, Gene Ontology annotations

Any process that activates or increases the frequency, rate or extent of flocculation.

Identifier: GO:1900735
Synonyms: up regulation of flocculation; up regulation of flocculation via cell wall protein-carbohydrate interaction; up-regulation of flocculation; up-regulation of flocculation via cell wall protein-carbohydrate interaction; upregulation of flocculation; upregulation of flocculation via cell wall protein-carbohydrate interaction
Parent terms: is a positive regulation of cell-cell adhesion; is a regulation of flocculation
Regulates: positively regulates flocculation
Aspect: biological process
Evidence codes: IEA electronic annotation

Genes annotated directly (3):
- CAGL0K03333g: acts upstream of or within, IEA
- GAL83 (GAL83): acts upstream of or within, IEA
- CAGL0K06699g: acts upstream of or within, IEA
